GRK2 (G protein-coupled receptor kinase 2)
Homo sapiens, PTMsigDB

Category: kinase substrate sites curated by PhosphoSitePlus

Substrates and sites (25):
- ADIPOR1 (adiponectin receptor 1): T24; S7; T53
- ADRA1D (adrenoceptor alpha 1D): S334; S332; S300; S323; S516; S518
- ADRB2 (adrenoceptor beta 2): S396; S407; S411; S355; S401; S356; T384
- CHRM2 (cholinergic receptor muscarinic 2): T287; S294; S288; S283; S234; S290; T271; S309; S232; T307; T302; S282; S311; S250; S251; T310; S286
- CLTB (clathrin light chain B): S205
- EDNRA (endothelin receptor type A): S391; S393; S397; T396; S404; T403
- EZR (ezrin): T567
- FZD6 (frizzled class receptor 6): S648
- HRH1 (histamine receptor H1): S398
- IGF1R (insulin like growth factor 1 receptor): S1278
- KCNIP3 (potassium voltage-gated channel interacting protein 3): S95
- MAPK14 (mitogen-activated protein kinase 14): T123
- MSN (moesin): T558
- NPFFR2 (neuropeptide FF receptor 2): S520; T517; S519; T516
- OPRD1 (opioid receptor delta 1): T361; S363
- OPRL1 (opioid related nociceptin receptor 1): S346; S351; S363; T362
- OPRM1 (opioid receptor mu 1): S377
- RAPGEF3 (Rap guanine nucleotide exchange factor 3): S108
- RDX (radixin): T564
- SLC9A5 (solute carrier family 9 member A5): S712; S702; S711; S709; T714
- SMAD2 (SMAD family member 2): T197
- SNCA (synuclein alpha): S129
- SSTR5 (somatostatin receptor 5): T333
- TBXA2R (thromboxane A2 receptor): S357; S239
- TP53 (tumor protein p53): T55
